GO term: transmembrane-ephrin receptor activity
Species: Drosophila melanogaster
Database: Gene Ontology annotations
Description: Combining with a transmembrane ephrin to initiate a change in cell activity.
Identifier: GO:0005005
Synonyms: transmembrane-Eph receptor activity
Parent terms: is a ephrin receptor activity
Aspect: molecular function
Evidence codes: ISS sequence or structural similarity

Genes annotated directly (1):
- Eph (Eph receptor tyrosine kinase): enables, ISS PMID:10356296
